GO term: imidazoleglycerol-phosphate dehydratase activity
Species: Arabidopsis thaliana
Database: Gene Ontology annotations
Description: Catalysis of the reaction: D-erythro-1-(imidazol-4-yl)glycerol 3-phosphate = 3-(imidazol-4-yl)-2-oxopropyl phosphate + H2O.
Identifier: GO:0004424
Synonyms: imidazoleglycerol phosphate dehydratase activity
Parent terms: is a hydro-lyase activity
Aspect: molecular function
Evidence codes: IBA biological aspect of ancestor; IDA direct assay; IEA electronic annotation; IGI genetic interaction; IMP mutant phenotype

Genes annotated directly (2):
- HISN5B (HISTIDINE BIOSYNTHESIS 5B): enables, IGI with IGPD PMID:17434988; IMP PMID:26095028; IDA PMID:27717128; IEA; 1 more
- IGPD (imidazoleglycerol-phosphate dehydratase): enables, IDA PMID:8066131; IEA; IBA
